# aortic aneurysm

Organism: Homo sapiens
Source: DISEASES (Jensen lab), knowledge channel; confidence from 1 to 5

An aortic disease that is characterized by an enlargement (dilation) of the aorta to greater than 1.5 times normal size.

Genes annotated directly: confidence 5, MedlinePlus | confidence 4, UniProtKB-KW (8):
- ACTA2 (actin alpha 2, smooth muscle)
- FBN1 (fibrillin 1)
- MYH11 (myosin heavy chain 11)
- MYLK (myosin light chain kinase)
- PRKG1 (protein kinase cGMP-dependent 1)
- SMAD3 (SMAD family member 3)
- TGFBR1 (transforming growth factor beta receptor 1)
- TGFBR2 (transforming growth factor beta receptor 2)

Genes annotated directly: confidence 4, UniProtKB-KW (8):
LOX, MFAP5, FOXE3, IPO8, COL3A1, BGN, TGFB2, THSD4

Further genes annotated to more specific terms (1):
- TGFB3 (transforming growth factor beta 3)

Identifier: DOID:3627
Synonyms: Aortic Aneurysms; AORTIC DILATATION
Parent terms: is a aortic disease; is a Aneurysm
Child terms with annotated genes: Loeys-Dietz syndrome (5); thoracic aortic aneurysm (8)
